# MIER2

Organism: Homo sapiens
Source: miEAA, miRTarBase mature

microRNAs (11):
hsa-miR-888-3p hsa-let-7b-5p hsa-miR-3660 hsa-miR-106b-5p hsa-miR-4499 hsa-miR-873-5p hsa-miR-6855-3p hsa-miR-4513 hsa-miR-423-5p hsa-miR-7-5p hsa-miR-4526
